Organism: Homo sapiens
Source: Enrichr library Pfam InterPro Domains
Set type: genes whose proteins contain a domain or belong to a family
Resource: ftp://ftp.ebi.ac.uk/pub/databases/interpro/

Genes (17):
ITGAL, ITGAX, IPR013649, ITGA2B, ITGA4, ITGA6, ITGAE, ITGA5, ITGA11, ITGAM, ITGA3, ITGAV, ITGA1, ITGA7, ITGA2, ITGA8, ITGA10

Gene set: Integrin alpha-2
